Organism: Homo sapiens
Source: DisGeNET, all sources
Class: Finding

Score 0.1 to 0.3 (16):
ANK1, EPB42, EPHB1, HLA-DRB1, SLC4A1, SPTA1, SPTB, HDAC9, CFHR4, COTL1, BTNL2, CRAMP1, SYT2, LINC03041, LINC00558, LINC02109

Disease: Maculopapular Lesion
UMLS: C0423791
